FLI1 (Fli-1 proto-oncogene, ETS transcription factor)
Homo sapiens, ChEA3 tissue library, liver

Content: genes co-expressed with the factor in samples of this tissue

Co-expressed genes (300):
PIK3CG, WIPF1, CELF2, TMEM71, ARHGDIB, IRAG2, GMFG, CDC42SE2, EVI2A, MBNL1, CARD8, FYB1, P2RY10, BIN2, KLHL6, FERMT3, MAPRE2, RAP1B, ITM2A, ABI1, ICAM2, SRGN, DOK2, MOB1A, PIP4K2A,
SNX20, YPEL5, B2M, PLEK, DCK, KCNA3, LAT, EVI2B, MFNG, SEPTIN6, SLA2, PRR29, IPCEF1, GPSM3, SELL, PRKCQ, TMSB4X, MAX, TASL, HLA-E, ARL6IP5, PRKCB, SLC8A3, LYN, TM6SF1,
CD226, OSTF1, GPR18, TRAPPC2, LCP2, TIPE2, ELF1, CCL5, POC1B, FGFR1OP2, SYK, ESAM, CD28, RCSD1, FCER1G, PHACTR1, MEF2C, SEPTIN7, QTMAN, RP11-294C11.5, CARD16, STK17B, SKAP2, CRBN, CTD-2370N5.3,
CD37, TBXAS1, KIF2A, P2RX1, STX11, CYRIA, SCLT1, PTPN18, TRAT1, STXBP3, TNFSF4, SH3BGRL, GNG11, CMAHP, MCTP1, GUCY1B1, ABI3, ZNF438, AL078584.1, RAB33A, GAPT, PCMTD1, ARPC5, ZNF876P, RAB37,
VEPH1, DYTN, ELK3, HCST, ARHGAP25, APOBEC3D, HCLS1, RPL23AP37, GGTA1P, DNM3, RAP2B, BNIP2, SEMA4D, CAVIN2, P2RY12, SHOC2, TMEM50A, MED12L, NT5C3A, MPL, ZMYM5, RGS18, TNFAIP8, CATSPER1, LIMS1,
SNAP23, INKA1, ASS1P1, CFAP161, JAK3, ENKUR, AKAP19, BANK1, DOCK2, E2F6P4, MARCKSL1P2, DAPP1, TRAPPC3L, PRKAR2B, STAU2, GRAP2, PTP4A2P2, AP1S2, AC007906.1, RGS10, PIP4P2, WHAMMP2, MYL12A, CEACAM21, CASP1,
NT5C3AP1, HACD4, CPNE5, DDX11L1, LGALS12, PCNP, SVIP, RASGRP2, ACRBP, ZNF185, WHAMMP3, EFHC2, GPR55, AL356053.1, GIMAP4, TUBB1, FAM81B, SLC9A9, ITGB3, BEND2, MLH3, PPBPP2, STK4, CNST, RP13-93L13.2,
DOCK10, LY6G5C, PELI2, PDE6H, LANCL3, RP11-142C4.5, SCFD2, C12orf76, TMEM40, TLK1, RARRES2P4, CD40LG, CXCR2P1, PTCRA, ZBTB14, ANKRD55, RP11-628J14.1, NEXN, AC093616.4, PLEKHA8P1, ME2, FAM30C, SPNS3, GP1BA, GIMAP7,
TBPL1, SLA, RUFY1, GSTM5, RP11-1180F24.1, MAP4K1, TRBV5-4, RNF168, MEI1, CCDC175, S100B, RD3L, LDLRAP1, GP9, TESPA1, EAF2, GLYATL1P1, STON2, BTN3A2, ARHGAP15, PSTPIP2, RAB8B, BMP6, GP6, PRIMPOL,
CTD-3214H19.16, PARVG, ST8SIA4, PARVB, CAPZA2, CDKN2D, CD96, CLEC2B, VN1R110P, PF4, MAP3K7CL, ALOX12, PXT1, TNNC2, ZNF271P, MPIG6B, HEATR9, RP3-370M22.8, ATL1, GIMAP2, TLR5, PCP2, ARMC3, LMOD3, RP11-705C15.2,
FOXP1, PEAR1, SLC18A2, PTGS1, TPT1P4, NAT8B, RP11-420K14.3, TUBA8, GNGT2, SH2D3C, CAP1, RP11-550F7.1, RP11-142C4.4, RSU1, RP11-578F21.9, CMTM5, SRSF6, MCEMP1, AP000705.8, IL16, TAOK3, BPIFB3, ARPC1B, HDAC9, TSPAN2,
KCTD20, GAB3, LTA, TP53TG3D, KIF28P, MORC1, FRMD3, NRGN, CLEC12A, ANXA2R, KIFAP3, GNG8, CYP2F1, PDCD10, RABGAP1L, VAMP4, RGS6, ACCSL, DOK1, METTL21EP, CARD19, SLFN14, GLYATL1P2, ARHGEF6, SELP
